Phenotype: brittle hair
Species: Mus musculus
Database: Mouse Genome Informatics, Mammalian Phenotype annotations of single-gene genotypes
Description: hair is susceptible to breakage
Identifier: MP:0003848
Parent terms: is a abnormal hair texture

Genes whose perturbation gives this phenotype (10):
- Tmem79 (transmembrane protein 79): Tmem79<ma>/Tmem79<ma> PMID:24084074
- Cchcr1 (coiled-coil alpha-helical rod protein 1): Cchcr1<em1Aoka>/Cchcr1<em1Aoka> PMID:32580135; Cchcr1<em1Aoka>/Cchcr1<+> PMID:32580135
- Foxn1 (forkhead box N1): Foxn1<nu-2J>/Foxn1<nu-2J>
- Ercc2 (excision repair cross-complementing rodent repair deficiency, complementation group 2): Ercc2<tm1Jhjh>/Ercc2<tm2(ERCC2)Jhjh> PMID:9651581; Ercc2<tm2(ERCC2)Jhjh>/Ercc2<tm2(ERCC2)Jhjh> PMID:17020410; Ercc2<tm2(ERCC2)Jhjh>/Ercc2<tm2Jmch> PMID:17020410
- Hoxc13 (homeobox C13): Hoxc13<tm1Mrc>/Hoxc13<tm1Mrc> PMID:9420327; Hoxc13<tm2Mrc>/Hoxc13<tm2Mrc> PMID:9420327; Hoxc13<N>/Hoxc13<+>; 1 more
- Krt17 (keratin 17): Krt17<tm1Cou>/Krt17<tm1Cou> PMID:12050118
- Dsg4 (desmoglein 4): Dsg4<arm>/Dsg4<arm>
- Tgm3 (transglutaminase 3, E polypeptide): Tgm3<tm1Sjo>/Tgm3<tm1Sjo> PMID:22496784
- Pkp3 (plakophilin 3): Pkp3<tm1.1Fvr>/Pkp3<tm1.1Fvr> PMID:18079750
- Mpzl3 (myelin protein zero-like 3): Mpzl3<rc>/Mpzl3<rc> PMID:12514744; Mpzl3<ruf>/Mpzl3<ruf> PMID:11381623
